GOMF_TRANSLATION_REGULATOR_ACTIVITY
Homo sapiens, MSigDB 2026.2.Hs, GO molecular function

translation regulator activity

Exact source: GO:0045182

Members (67):
DAZ3 RARA CPEB1 FMR1 IFRD2 PAIP2B SAMD4A BOLL FXR2 C8orf88 EIF2AK3 EIF4EBP3 ZFP36L2 DAZ4 CELF1 LARP1 CNBP SERBP1 AIRE PAIP2 GIGYF2 PAIP1 MIF4GD ZFP36L1 PRRC2B
PURA DAZL SAMD4B DHFR ACO1 EIF4EBP1 PRRC2A DHFRP1 PABPC1 ZFP36 CTIF PRRC2C TRIM71 DHX29 ZNF540 CPEB3 DAZ1 PURB IGF2BP3 TYMS EIF4EBP2 RPL10 RPS27L CPEB2 SHMT1
IGF2BP1 RACK1 ABCF1 HHEX IGF2BP2 DAZ2 IREB2 CIRBP FXR1 NANOS1 PRKCH NEURL1 CPEB4 CYFIP1 CELF4 ZCCHC13 DAPL1
